protein-glutamate O-methyltransferase activity
Danio rerio, Gene Ontology annotations

Catalysis of the reaction: S-adenosyl-L-methionine + protein L-glutamate = S-adenosyl-L-homocysteine + protein L-glutamate 5-methyl ester; this reaction is the methylation of peptidyl-L-glutamate to form peptidyl-L-glutamate 5-methyl ester.

Identifier: GO:0008983
Synonyms: protein glutamate O-methylase activity; protein glutamate O-methyltransferase activity
Parent terms: is a S-adenosylmethionine-dependent methyltransferase activity; is a protein carboxyl O-methyltransferase activity
Aspect: molecular function
Evidence codes: ISS sequence or structural similarity

Genes annotated directly (1):
- dcph1 (damage control phosphatase 1): enables, ISS
